microRNA set: GO0005068 transmembrane receptor protein tyrosine kinase adaptor activity
Species: Mus musculus
Database: miEAA, miRWalk GO mature

microRNAs (4):
mmu-miR-145a-5p, mmu-miR-324-3p, mmu-miR-758-3p, mmu-miR-7b-5p
